Gene list: abnormal visual evoked potential
Species: Mus musculus (genes given as human orthologs)
Database: Harmonizome dataset MPO Gene-Phenotype Associations
Description: An anomaly of visually evoked potentials (VEP), which are electrical potentials, initiated by brief visual stimuli, which are recorded from the scalp overlying the visual cortex. (Human Phenotype Ontology, HP_0000649)
Link: http://www.informatics.jax.org/searches/Phat.cgi?id=MP:0010748
Set type: phenotype
Association: gene-phenotype associations from phenotyping studies of knockout mice
Measurement: association by various assays depending on phenotype

Genes (9):
- CACNA1F (calcium voltage-gated channel subunit alpha1 F)
- CDKL5 (cyclin dependent kinase like 5)
- CLDN11 (claudin 11)
- CNTNAP1 (contactin associated protein 1)
- CSF1 (colony stimulating factor 1)
- HAPLN2 (hyaluronan and proteoglycan link protein 2)
- NYX (nyctalopin)
- OPA1 (OPA1 mitochondrial dynamin like GTPase)
- TENM2 (teneurin transmembrane protein 2)
